Organism: Homo sapiens
Source: Harmonizome dataset GAD Gene-Disease Associations
Set type: disease
Association: gene-disease associations curated from genetic association studies
Measurement: genetic association by data aggregation from genome-wide association and other genetic association studies

Genes (8):
- ABCC2 (ATP binding cassette subfamily C member 2)
- ADIPOQ (adiponectin, C1Q and collagen domain containing)
- GSTM1 (glutathione S-transferase mu 1)
- GSTP1 (glutathione S-transferase pi 1)
- GSTT1 (glutathione S-transferase theta 1)
- PNPLA3 (patatin like domain 3, 1-acylglycerol-3-phosphate O-acyltransferase)
- STAT3 (signal transducer and activator of transcription 3)
- TNF (tumor necrosis factor)

Gene set: fatty liver;
The presence of steatosis in the liver. (Human Phenotype Ontology, HP_0001397)
